# Degradation of AXIN

Organism: Rattus norvegicus
Source: Reactome, Enrichment Map gene sets
Note: members projected from human orthologs

Genes (42):
- Adrm1 (ADRM1 26S proteasome ubiquitin receptor)
- Axin1 (axin 1)
- Axin2 (axin 2)
- Psma1 (proteasome 20S subunit alpha 1)
- Psma2 (proteasome 20S subunit alpha 2)
- Psma3 (proteasome 20S subunit alpha 3)
- Psma4 (proteasome 20S subunit alpha 4)
- Psma5 (proteasome 20S subunit alpha 5)
- Psma6 (proteasome 20S subunit alpha 6)
- Psma7 (proteasome 20S subunit alpha 7)
- Psmb1 (proteasome 20S subunit beta 1)
- Psmb2 (proteasome 20S subunit beta 2)
- Psmb3 (proteasome 20S subunit beta 3)
- Psmb4 (proteasome 20S subunit beta 4)
- Psmb5 (proteasome 20S subunit beta 5)
- Psmb6 (proteasome 20S subunit beta 6)
- Psmb6l1 (proteasome 20S subunit beta 6 like 1)
- Psmb7 (proteasome 20S subunit beta 7)
- Psmc1 (proteasome 26S subunit, ATPase 1)
- Psmc2 (proteasome 26S subunit, ATPase 2)
- Psmc3 (proteasome 26S subunit, ATPase 3)
- Psmc4 (proteasome 26S subunit, ATPase 4)
- Psmc5 (proteasome 26S subunit, ATPase 5)
- Psmc6 (proteasome 26S subunit, ATPase 6)
- Psmd1 (proteasome 26S subunit, non-ATPase 1)
- Psmd11 (proteasome 26S subunit, non-ATPase 11)
- Psmd12 (proteasome 26S subunit, non-ATPase 12)
- Psmd13 (proteasome 26S subunit, non-ATPase 13)
- Psmd14 (proteasome 26S subunit, non-ATPase 14)
- Psmd2 (proteasome 26S subunit ubiquitin receptor, non-ATPase 2)
- Psmd3 (proteasome 26S subunit, non-ATPase 3)
- Psmd6 (proteasome 26S subunit, non-ATPase 6)
- Psmd7 (proteasome 26S subunit, non-ATPase 7)
- Psmd8 (proteasome 26S subunit, non-ATPase 8)
- Rnf146 (ring finger protein 146)
- Rps27a (ribosomal protein S27a)
- Smurf2 (SMAD specific E3 ubiquitin protein ligase 2)
- Tnks (tankyrase)
- Tnks2 (tankyrase 2)
- Ubb (ubiquitin B)
- Ubbl1 (ubiquitin B like 1)
- Ubc (ubiquitin C)

Identifier: R-RNO-4641257.1
